Organism: Gallus gallus
Source: Gene Ontology annotations
Aspect: biological process
Evidence codes: IEA electronic annotation

Genes annotated directly (1):
- APELA: involved in, IEA

GO term: apelin receptor signaling pathway
A G protein-coupled receptor signaling pathway initiated by apelin binding to its receptor on the surface of a target cell, and ending with the regulation of a downstream cellular process.
Identifier: GO:0060183
Synonyms: apelin receptor signalling pathway
Parent terms: is a G protein-coupled receptor signaling pathway
